regulation of synaptic vesicle docking
Homo sapiens, SynGO

GO term: GO:0099148

Annotated genes (3):
- CAMK2A (calcium/calmodulin dependent protein kinase II alpha): PMID 17660813 (intacttissue, em, field, knockout)
- STXBP5 (syntaxin binding protein 5): PMID 16895441 (intacttissue, em, knockout)
- SEPTIN5 (septin 5): PMID 20624595 (intacttissue, patchclamp, knockout)
